Organism: Homo sapiens
Source: miEAA, NPInter mature

microRNAs (18):
- hsa-miR-101-3p
- hsa-miR-1208
- hsa-miR-138-2-3p
- hsa-miR-143-3p
- hsa-miR-2053
- hsa-miR-33a-3p
- hsa-miR-33b-3p
- hsa-miR-342-3p
- hsa-miR-452-3p
- hsa-miR-4770
- hsa-miR-485-3p
- hsa-miR-548k
- hsa-miR-548u
- hsa-miR-6088
- hsa-miR-9-3p
- hsa-miR-935
- hsa-miR-99a-3p
- hsa-miR-99b-3p

microRNA set: SLU7
